# PMC4001025 F1

Organism: Homo sapiens
Source: Enrichr library PFOCR Pathways 2023
Set type: genes read from a pathway figure of a published paper
Resource: https://pfocr.wikipathways.org/

Genes (9):
EME1, MUS81, CDC25C, PLK1, CCNB1-PS, CCNB1, SLX4, CDK1, ATR

Study: PMC4001025
